Organism: Mus musculus
Source: MSigDB 2026.2.Mm, GO biological process

Members (133):
- Abl1 (Abl proto-oncogene 1, non-receptor tyrosine kinase)
- Acd (adrenocortical dysplasia)
- Adipoq (adiponectin, C1Q and collagen domain containing)
- Ahr (aryl-hydrocarbon receptor)
- Ankle1 (ankyrin repeat and LEM domain containing 1)
- Ankrd1 (ankyrin repeat domain 1)
- Atg7 (autophagy related 7)
- Atm (ataxia telangiectasia mutated)
- Atr (ataxia telangiectasia and Rad3 related)
- Aunip (aurora kinase A and ninein interacting protein)
- Bcl6 (B cell leukemia/lymphoma 6)
- Blm (Bloom syndrome, RecQ like helicase)
- C1qbp (complement component 1, q subcomponent binding protein)
- Cdkn1a (cyclin dependent kinase inhibitor 1A)
- Cdt1 (chromatin licensing and DNA replication factor 1)
- Cgas (cyclic GMP-AMP synthase)
- Chek1 (checkpoint kinase 1)
- Csnk2a1 (casein kinase 2, alpha 1 polypeptide)
- Ctc1 (CTS telomere maintenance complex component 1)
- Cyren (cell cycle regulator of NHEJ)
- Dach1 (dachshund family transcription factor 1)
- Dcp2 (decapping mRNA 2)
- Dffa (DNA fragmentation factor, alpha subunit)
- Dffb (DNA fragmentation factor, beta subunit)
- Dnajc2 (DnaJ heat shock protein family (Hsp40) member C2)
- Dusp1 (dual specificity phosphatase 1)
- Dynll1 (dynein light chain LC8-type 1)
- Enpp7 (ectonucleotide pyrophosphatase/phosphodiesterase 7)
- Ercc1 (excision repair cross-complementing rodent repair deficiency, complementation group 1)
- Ercc4 (excision repair cross-complementing rodent repair deficiency, complementation group 4)
- Ercc6 (excision repair cross-complementing rodent repair deficiency, complementation group 6)
- Exosc10 (exosome component 10)
- Fancb (Fanconi anemia, complementation group B)
- Fbh1 (F-box DNA helicase 1)
- Fbxo5 (F-box protein 5)
- Fignl1 (fidgetin-like 1)
- Firrm (FIGNL1 interacting regulator of recombination and mitosis)
- Foxp3 (forkhead box P3)
- Gfi1 (growth factor independent 1 transcription repressor)
- Gja1 (gap junction protein, alpha 1)
- Gmnn (geminin)
- Gnl3l (guanine nucleotide binding protein nucleolar 3 like)
- Gtpbp4 (GTP binding protein 4)
- H1f0 (H1.0 linker histone)
- H1f1 (H1.1 linker histone, cluster member)
- H1f10 (H1.10 linker histone)
- H1f2 (H1.2 linker histone, cluster member)
- H1f3 (H1.3 linker histone, cluster member)
- H1f4 (H1.4 linker histone, cluster member)
- H1f5 (H1.5 linker histone, cluster member)
- H1f6 (H1.6 linker histone, cluster member)
- H1f8 (H1.8 linker histone)
- H1f9 (H1.9 linker histone)
- Hcrt (hypocretin)
- Helb (helicase (DNA) B)
- Hmga2 (high mobility group AT-hook 2)
- Hnrnpa1 (heterogeneous nuclear ribonucleoprotein A1)
- Hnrnpu (heterogeneous nuclear ribonucleoprotein U)
- Hsf1 (heat shock factor 1)
- Inppl1 (inositol polyphosphate phosphatase-like 1)
- Kat5 (K(lysine) acetyltransferase 5)
- Kcnk2 (potassium channel, subfamily K, member 2)
- Klhl15 (kelch-like 15)
- Kmt5a (lysine methyltransferase 5A)
- Lig3 (ligase III, DNA, ATP-dependent)
- Mad2l2 (MAD2 mitotic arrest deficient-like 2)
- Mapk15 (mitogen-activated protein kinase 15)
- Mcrs1 (microspherule protein 1)
- Mlh1 (mutL homolog 1)
- Mre11a (MRE11A homolog A, double strand break repair nuclease)
- Msh2 (mutS homolog 2)
- Msh3 (mutS homolog 3)
- Msh6 (mutS homolog 6)
- Nat10 (N-acetyltransferase 10)
- Nbn (nibrin)
- Ndfip1 (Nedd4 family interacting protein 1)
- Niban2 (niban apoptosis regulator 2)
- Nmnat1 (nicotinamide nucleotide adenylyltransferase 1)
- Nppc (natriuretic peptide type C)
- Nudt16l1 (nudix hydrolase 16 like 1)
- Ogg1 (8-oxoguanine DNA-glycosylase 1)
- Otub1 (OTU domain, ubiquitin aldehyde binding 1)
- Parp1 (poly (ADP-ribose) polymerase family, member 1)
- Parp3 (poly (ADP-ribose) polymerase family, member 3)
- Parpbp (PARP1 binding protein)
- Pds5a (PDS5 cohesin associated factor A)
- Pias4 (protein inhibitor of activated STAT 4)
- Pif1 (PIF1 5'-to-3' DNA helicase)
- Pinx1 (PIN2/TERF1 interacting, telomerase inhibitor 1)
- Plk1 (polo like kinase 1)
- Pml (promyelocytic leukemia)
- Polq (polymerase (DNA directed), theta)
- Pot1a (protection of telomeres 1A)
- Pot1b (protection of telomeres 1B)
- Prmt1 (protein arginine N-methyltransferase 1)
- Rad17 (RAD17 checkpoint clamp loader component)
- Rad18 (RAD18 E3 ubiquitin protein ligase)
- Rad50 (RAD50 double strand break repair protein)
- Radx (RPA1 related single stranded DNA binding protein, X-linked)
- Recql5 (RecQ protein-like 5)
- Rgn (regucalcin)
- Rif1 (replication timing regulatory factor 1)
- Rnf169 (ring finger protein 169)
- Rps3 (ribosomal protein S3)
- Rtel1 (regulator of telomere elongation helicase 1)
- Senp3 (SUMO/sentrin specific peptidase 3)
- Shld1 (shieldin complex subunit 1)
- Shld2 (shieldin complex subunit 2)
- Shld3 (shieldin complex subunit 3)
- Slx4 (SLX4 structure-specific endonuclease subunit)
- Smchd1 (SMC hinge domain containing 1)
- Smg6 (SMG6 nonsense mediated mRNA decay factor)
- Src (src proto-oncogene, non-receptor tyrosine kinase)
- Stn1 (STN1, CST complex subunit)
- Sub1 (SUB1 homolog, transcriptional regulator)
- Ten1 (TEN1 telomerase capping complex subunit)
- Tent4b (terminal nucleotidyltransferase 4B)
- Terf1 (telomeric repeat binding factor 1)
- Terf2 (telomeric repeat binding factor 2)
- Terf2ip (telomeric repeat binding factor 2, interacting protein)
- Timeless (timeless circadian clock 1)
- Tinf2 (Terf1 (TRF1)-interacting nuclear factor 2)
- Tipin (timeless interacting protein)
- Tnks (tankyrase, TRF1-interacting ankyrin-related ADP-ribose polymerase)
- Tnks2 (tankyrase, TRF1-interacting ankyrin-related ADP-ribose polymerase 2)
- Trp53 (transformation related protein 53)
- Trp53bp1 (transformation related protein 53 binding protein 1)
- Tspyl2 (TSPY-like 2)
- Twist1 (twist basic helix-loop-helix transcription factor 1)
- Ubqln4 (ubiquilin 4)
- Wapl (WAPL cohesin release factor)
- Xrcc5 (X-ray repair complementing 5)
- Zscan4c (zinc finger and SCAN domain containing 4C)

Gene list: GOBP_NEGATIVE_REGULATION_OF_DNA_METABOLIC_PROCESS
negative regulation of DNA metabolic process
Exact source: GO:0051053
